Gene list: PMC4469326 F3
Species: Homo sapiens
Database: Enrichr library PFOCR Pathways 2023
Study: PMC4469326
Set type: genes read from a pathway figure of a published paper
Resource: https://pfocr.wikipathways.org/

Genes (16):
- CASP10 (caspase 10)
- CASP3 (caspase 3)
- CASP7 (caspase 7)
- FADD (Fas associated via death domain)
- FAS (Fas cell surface death receptor)
- FOS (Fos proto-oncogene, AP-1 transcription factor subunit)
- IL6 (interleukin 6)
- ITCH (itchy E3 ubiquitin protein ligase)
- JUN (Jun proto-oncogene, AP-1 transcription factor subunit)
- MLKL (mixed lineage kinase domain like pseudokinase)
- NOD2 (nucleotide binding oligomerization domain containing 2)
- SELE (selectin E)
- TH (tyrosine hydroxylase)
- TNF (tumor necrosis factor)
- TRADD (TNFRSF1A associated via death domain)
- TRAF2 (TNF receptor associated factor 2)
